ADP-D-ribose modification-dependent protein binding
Canis lupus familiaris, Gene Ontology annotations

Binding to a protein upon ADP-ribosylation of the target protein.

Identifier: GO:0160002
Parent terms: is a modification-dependent protein binding
Child terms with annotated genes: poly-ADP-D-ribose modification-dependent protein binding (2)
Aspect: molecular function
Evidence codes: IEA electronic annotation

Genes annotated directly (3):
- APLF (aprataxin and PNKP like factor): enables, IEA
- XRCC1 (X-ray repair cross complementing 1): enables, IEA
- MACROH2A1 (macroH2A.1 histone): enables, IEA

Further genes annotated to more specific terms (2):
CHD1L, HTATSF1
